Factor: GABPB2 (GA binding protein transcription factor subunit beta 2)
Species: Homo sapiens
Database: ChIP-Atlas target genes
Method: ChIP-seq peaks within 1 kb of the transcription start site, averaged over public experiments; at most 1,000 genes are listed

Genes ranked by mean peak score (96):
- WDR74 (WD repeat domain 74)
- H2BC11 (H2B clustered histone 11)
- H2AC11 (H2A clustered histone 11)
- DNAJB4 (DnaJ heat shock protein family (Hsp40) member B4)
- SIRT4 (sirtuin 4)
- H2BC5 (H2B clustered histone 5)
- C12orf57 (chromosome 12 open reading frame 57)
- POLDIP3 (DNA polymerase delta interacting protein 3)
- GAGE2C (G antigen 2C)
- GAGE2B (G antigen 2B)
- GAGE2A (G antigen 2A)
- PPP6R3 (protein phosphatase 6 regulatory subunit 3)
- H1-2 (H1.2 linker histone, cluster member)
- OPLAH (5-oxoprolinase, ATP-hydrolysing)
- H1-4 (H1.4 linker histone, cluster member)
- HEXIM1 (HEXIM P-TEFb complex subunit 1)
- UBE3C (ubiquitin protein ligase E3C)
- SLC35A2 (solute carrier family 35 member A2)
- H2BC4 (H2B clustered histone 4)
- H2AC6 (H2A clustered histone 6)
- NUP214 (nucleoporin 214)
- USP17L17 (ubiquitin specific peptidase 17 like family member 17)
- POLR2J3 (RNA polymerase II subunit J3)
- EIF1 (eukaryotic translation initiation factor 1)
- PSMG1 (proteasome assembly chaperone 1)
- RBBP5 (RB binding protein 5, histone lysine methyltransferase complex subunit)
- DDAH2 (DDAH family member 2, ADMA-independent)
- MRPL40 (mitochondrial ribosomal protein L40)
- HIRA (histone cell cycle regulator)
- SRSF7 (serine and arginine rich splicing factor 7)
- UFD1 (ubiquitin recognition factor in ER associated degradation 1)
- CDC45 (cell division cycle 45)
- H4C11 (H4 clustered histone 11)
- LOC389831 (uncharacterized LOC389831)
- ADARB1 (adenosine deaminase RNA specific B1)
- TTI2 (TELO2 interacting protein 2)
- H4C12 (H4 clustered histone 12)
- PPIL2 (peptidylprolyl isomerase like 2)
- TRMO (tRNA methyltransferase O)
- THOC3 (THO complex subunit 3)
- SPRTN (SprT-like N-terminal domain)
- SF3A3 (splicing factor 3a subunit 3)
- MAPK1 (mitogen-activated protein kinase 1)
- EXOC8 (exocyst complex component 8)
- CCAR2 (cell cycle and apoptosis regulator 2)
- LUC7L2 (LUC7 like 2, pre-mRNA splicing factor)
- FMC1-LUC7L2 (FMC1-LUC7L2 readthrough)
- FMC1 (formation of mitochondrial complex V assembly factor 1)
- STK40 (serine/threonine kinase 40)
- SCRIB (scribble planar cell polarity protein)
- MYLIP (myosin regulatory light chain interacting protein)
- PRAME (PRAME nuclear receptor transcriptional regulator)
- IFNAR1 (interferon alpha and beta receptor subunit 1)
- SUMF2 (sulfatase modifying factor 2)
- LZTR1 (leucine zipper like post translational regulator 1)
- TRIP4 (thyroid hormone receptor interactor 4)
- HEMK2 (HemK methyltransferase 2, ETF1 glutamine and histone H4 lysine)
- H2BC12 (H2B clustered histone 12)
- H2AC12 (H2A clustered histone 12)
- SELENOH (selenoprotein H)
- ZNF165 (zinc finger protein 165)
- PRKCI (protein kinase C iota)
- H4C3 (H4 clustered histone 3)
- ZBTB37 (zinc finger and BTB domain containing 37)
- AP2B1 (adaptor related protein complex 2 subunit beta 1)
- TFPT (TCF3 fusion partner)
- PRPF31 (pre-mRNA processing factor 31)
- ZCWPW1 (zinc finger CW-type and PWWP domain containing 1)
- MEPCE (methylphosphate capping enzyme)
- RPL5 (ribosomal protein L5)
- PRMT2 (protein arginine methyltransferase 2)
- ESYT2 (extended synaptotagmin 2)
- TSLIG1 (tRNA splicing ligase complex subunit 1)
- RBBP4 (RB binding protein 4, chromatin remodeling factor)
- MRPL53 (mitochondrial ribosomal protein L53)
- TNPO3 (transportin 3)
- CASC3 (CASC3 exon junction complex subunit)
- ACYP2 (acylphosphatase 2)
- POFUT4 (protein O-fucosyltransferase 4)
- H4C2 (H4 clustered histone 2)
- P2RX6 (purinergic receptor P2X 6)
- POLD1 (DNA polymerase delta 1, catalytic subunit)
- NBPF1 (NBPF member 1)
- DNAJB14 (DnaJ heat shock protein family (Hsp40) member B14)
- LOC100287896
- LIPT2 (lipoyl(octanoyl) transferase 2)
- C1orf74 (chromosome 1 open reading frame 74)
- CETN3 (centrin 3)
- CAPRIN1 (cell cycle associated protein 1)
- SBDS (SBDS ribosome maturation factor)
- SETD5 (SET domain containing 5)
- SAMTOR (S-adenosylmethionine sensor upstream of mTORC1)
- ARL14EP (ARF like GTPase 14 effector protein)
- RSRP1 (arginine and serine rich protein 1)
- CAP1 (cyclase associated actin cytoskeleton regulatory protein 1)
- ZKSCAN2 (zinc finger with KRAB and SCAN domains 2)
